# abnormal brown adipose tissue thermogenesis

Organism: Mus musculus
Source: Mouse Genome Informatics, Mammalian Phenotype annotations of single-gene genotypes

any anomaly in the process of heat production in brown adipocytes

Genes whose perturbation gives this phenotype (13):
- Acot11 (acyl-CoA thioesterase 11): Acot11<tm1Deco>/Acot11<tm1Deco> PMID:22427358
- C2cd5 (C2 calcium-dependent domain containing 5): C2cd5<Gt(IST12020E4)Tigm>/C2cd5<Gt(IST12020E4)Tigm> PMID:29378832
- Ccdc92 (coiled-coil domain containing 92): Ccdc92<tm1a(KOMP)Mbp>/Ccdc92<tm1a(KOMP)Mbp> PMID:36594018
- Fgf21 (fibroblast growth factor 21): Fgf21<tm1Lex>/Fgf21<tm1Lex> PMID:27853148
- G0s2 (G0/G1 switch gene 2): G0s2<tm1Jgte>/G0s2<tm1Jgte> PMID:25381555
- Hacd2 (3-hydroxyacyl-CoA dehydratase 2): Hacd2<tm1a(EUCOMM)Hmgu>/Hacd2<tm1a(EUCOMM)Hmgu> PMID:36693621
- Igf2bp2 (insulin-like growth factor 2 mRNA binding protein 2): Igf2bp2<tm1Mini>/Igf2bp2<tm1Mini> PMID:25863250
- Letmd1 (LETM1 domain containing 1): Letmd1<em1Mbp>/Letmd1<em1Mbp> PMID:34910916
- Npffr2 (neuropeptide FF receptor 2): Npffr2<tm1.1Hhzg>/Npffr2<tm1.1Hhzg> PMID:30413707
- Oma1 (OMA1 zinc metallopeptidase): Oma1<tm1Otin>/Oma1<tm1Otin> PMID:22433842
- Prkg1 (protein kinase, cGMP-dependent, type I): Prkg1<tm1Hfm>/Prkg1<tm1Hfm> PMID:19952371
- Slc25a48 (solute carrier family 25, member 48): Slc25a48<em1(IMPC)J>/Slc25a48<em1(IMPC)J> PMID:39111307
- Taf7l (TATA-box binding protein associated factor 7 like): Taf7l<tm1.1Jw>/Y PMID:24876128

Identifier: MP:0011699
Synonyms: abnormal BAT thermogenesis
Parent terms: is a abnormal brown adipose tissue physiology
